Gene set: microglandular adenosis
Species: Homo sapiens
Database: Harmonizome dataset DISEASES Text-mining Gene-Disease Association Evidence Scores
Set type: disease
Association: gene-disease associations from automated text-mining of biomedical literature
Measurement: association by text-mining

Genes (24):
- ERBB2 (erb-b2 receptor tyrosine kinase 2)
- PGR (progesterone receptor)
- PIP (prolactin induced protein)
- ESR1 (estrogen receptor 1)
- PRLR (prolactin receptor)
- KRT5 (keratin 5)
- STAT5A (signal transducer and activator of transcription 5A)
- MYCL (MYCL proto-oncogene, bHLH transcription factor)
- PLIN2 (perilipin 2)
- HSD11B2 (hydroxysteroid 11-beta dehydrogenase 2)
- KRT7 (keratin 7)
- MYH11 (myosin heavy chain 11)
- ETV6 (ETS variant transcription factor 6)
- PTGER4 (prostaglandin E receptor 4)
- TP53 (tumor protein p53)
- LYZ (lysozyme)
- KRT14 (keratin 14)
- KRT8 (keratin 8)
- BRCA1 (BRCA1 DNA repair associated)
- CTSD (cathepsin D)
- CD86 (CD86 molecule)
- GFAP (glial fibrillary acidic protein)
- ATM (ATM serine/threonine kinase)
- AR (androgen receptor)
